Organism: Homo sapiens
Source: Harmonizome dataset GO Biological Process Annotations
Set type: biological process
Association: gene-biological process associations from curated gene annotations
Measurement: association by literature curation

Genes (11):
- PIK3IP1 (phosphoinositide-3-kinase interacting protein 1)
- SERPINE2 (serpin family E member 2)
- KLF4 (KLF transcription factor 4)
- NCOR1 (nuclear receptor corepressor 1)
- TSC2 (TSC complex subunit 2)
- TWIST1 (twist family bHLH transcription factor 1)
- STAMBP (STAM binding protein)
- NHERF1 (NHERF family PDZ scaffold protein 1)
- PTEN (phosphatase and tensin homolog)
- NHERF2 (NHERF family PDZ scaffold protein 2)
- DAB2IP (DAB2 interacting protein)

Set: negative regulation of phosphatidylinositol 3-kinase signaling
Any process that stops, prevents, or reduces the frequency, rate or extent of signal transduction mediated by the phosphatidylinositol 3-kinase cascade. (Gene Ontology, GO_0014067)
Link: http://amigo.geneontology.org/amigo/term/GO:0014067
